hsa-miR-9-5p
Homo sapiens, ENCORI (starBase), predicted sites supported by Argonaute CLIP-seq

Targets (1773):
AAGAB, AAR2, ABCA1, ABCA2, ABCE1, ABHD2, ABI1, ABI2, ABL2, ABLIM1, AC008575.1, AC012254.2, AC015813.2, AC024598.1, AC025165.3, AC048338.1, AC048338.2, AC068547.1, AC073508.2, AC091959.1, AC093884.1, AC106886.5, AC116366.1, AC118553.2, AC132217.2,
AC135178.3, AC231657.3, ACADM, ACADSB, ACADVL, ACOT7, ACTA2, ACTB, ACTMAP, ACTN4, ACTR1A, ACTR3B, ACTR8, ACVR1B, ADAM10, ADAM19, ADAM22, ADAMTS6, ADAR, ADCY9, ADGRG6, ADGRL1, ADIPOR2, AF241726.1, AFDN,
AFF1, AFF2, AFF4, AGFG1, AGFG2, AGK, AGO2, AGPAT3, AHDC1, AHNAK, AHNAK2, AICDA, AJUBA, AKAP10, AKAP12, AKT3, AL121758.1, AL139011.2, AL451062.2, ALB, ALDH6A1, ALG10B, ALPL, AMBRA1, AMD1,
AMMECR1, AMOTL1, AMOTL2, ANGEL2, ANK2, ANK3, ANKFY1, ANKH, ANKRD11, ANKRD12, ANKRD17, ANKRD40, ANKRD50, ANKRD52, ANLN, ANO1, ANO6, ANP32B, ANTXR1, ANTXR2, ANXA2, AP001267.5, AP1S2, AP1S3, AP2M1,
AP3M1, APAF1, APLP2, APOB, APP, APRT, AR, ARCN1, ARF3, ARF6, ARFGEF2, ARFGEF3, ARHGAP18, ARHGAP20, ARHGDIA, ARHGEF10, ARHGEF12, ARHGEF17, ARHGEF3, ARID1A, ARID1B, ARID3B, ARID4A, ARID5B, ARL1,
ARL5A, ARNT, ARPC1A, ARPC1B, ART3, ASAP1, ASH1L, ASIC1, ASNS, ASPH, ATF2, ATF3, ATG14, ATG4D, ATL2, ATM, ATOH8, ATOX1, ATP11A, ATP11B, ATP1B1, ATP1B2, ATP2B2, ATP2B4, ATP5MC3,
ATP6V1A, ATP6V1C1, ATP8B2, ATRX, ATXN3, ATXN7, ATXN7L1, ATXN7L3, B4GALT1, B4GALT5, BAG2, BAG4, BBS2, BBX, BCAT1, BCAT2, BCL10, BCL2, BCL2L1, BCL2L11, BCL6, BDKRB2, BEND7, BET1, BGN,
BHLHE40, BHMT2, BICRA, BKGD, BLNK, BLOC1S4, BLOC1S5-TXNDC5, BMF, BMP2K, BNC1, BNC2, BNIP2, BNIP3L, BOD1, BPNT2, BRD4, BRSK2, BRWD3, BSN, BTBD3, BTF3L4, BTN2A1, C11orf58, C14orf119, C1D,
C1orf115, C1orf159, C1orf198, C1orf210, C2CD2, C4orf46, C5orf24, CACNB1, CADM2, CADPS, CALCOCO2, CALD1, CALU, CAMSAP1, CAP1, CAPZA1, CARD19, CARM1, CASC3, CAST, CAV2, CAVIN1, CBL, CBLL1, CBLN4,
CBX2, CBX5, CBX6, CC2D1B, CCDC117, CCDC138, CCDC186, CCDC3, CCDC43, CCDC50, CCDC6, CCDC80, CCDC86, CCDC88A, CCL22, CCND1, CCNE2, CCNG1, CCNI, CCNJ, CCNT1, CCNT2, CCR1, CCSER2, CD109,
CD276, CD2AP, CD34, CD44, CD46, CD55, CD59, CD93, CD99L2, CDC25B, CDC37, CDCA5, CDCA8, CDH1, CDH11, CDK13, CDK18, CDKN1B, CDKN2AIP, CDV3, CDX2, CECR2, CELF1, CELF2, CELSR2,
CENPE, CEP170B, CEP95, CERK, CERS2, CERS6, CFAP97, CGN, CHAF1A, CHD1, CHD1L, CHD2, CHM, CHMP1A, CHMP1B, CHMP3, CHMP4B, CHP1, CHRM3, CHRNB2, CHST15, CHSY1, CKAP5, CLCC1, CLCN5,
CLCN6, CLDN1, CLDN7, CLIC4, CLN6, CLN8, CLOCK, CLTA, CMTM4, CMTR2, CNBP, CNNM1, CNNM2, CNOT1, CNOT6, CNOT6L, CNOT7, CNOT9, CNTNAP1, COL12A1, COL13A1, COL15A1, COL18A1, COL1A1, COL2A1,
COL4A1, COL4A2, COL5A1, COLEC12, COLGALT1, COPZ1, COTL1, COX11, COX19, CPA4, CPD, CPEB2, CPEB4, CPNE3, CREB3L2, CREB5, CREBRF, CREBZF, CRIM1, CRKL, CROT, CRTAP, CRTC3, CRY2, CRYBG1,
CRYBG3, CSNK1A1, CSRNP2, CTDSP2, CTHRC1, CTNNA1, CTNNB1, CTSS, CUL3, CUL4B, CUL5, CUX1, CXCL12, CYB561, CYB561A3, CYB5B, CYFIP2, CYP20A1, CYP4V2, CYREN, DACT3, DBNL, DBR1, DBT, DCAF17,
DCAF7, DCAF8, DCBLD2, DCP1A, DCP2, DCTD, DCTN1, DCTN2, DCTN4, DCUN1D4, DDI2, DDX17, DDX3X, DDX42, DDX6, DEDD, DEF8, DENND1A, DENND2C, DENR, DFFA, DGKB, DHCR24, DHX40, DIABLO,
DIAPH1, DICER1, DIDO1, DIPK2A, DLAT, DNAJB1, DNAJB12, DNAJC14, DNAJC24, DNM1, DNTTIP1, DOCK5, DOCK7, DORIP1, DPM2, DPY19L1, DPYSL2, DSE, DSG2, DST, DSTYK, DTX3L, DUSP11, DUSP18, DUSP22,
DUSP4, DUSP6, DYNC1LI2, DYNC2I1, DYRK1A, DYRK2, EAF1, EDEM1, EEIG2, EFCAB14, EFEMP1, EGR1, EHD1, EHD4, EIF3A, EIF4E3, EIF5, ELF1, ELMOD2, ELOVL5, ELOVL6, ELOVL7, EMB, EMC1, EME2,
EML1, EML4, EMP1, EMP2, EN2, ENC1, ENDOD1, ENPP1, ENSA, EOGT, EP400, EPAS1, EPB41L2, EPG5, EPHA2, EPHB4, EPRS1, ERBIN, EREG, ERG, ERG28, ERGIC1, ERLIN1, ERP44, ESM1,
ESR1, ESRP1, ESRP2, ESYT1, ETNPPL, ETS1, EVC, EXTL3, FADS2, FAF2, FAIM2, FAM107B, FAM111B, FAM117A, FAM124B, FAM13A, FAM168B, FAM169A, FAM199X, FAM20B, FAM216A, FAM222B, FAM234A, FAM8A1, FBLIM1,
FBN1, FBN2, FBRS, FBXL16, FBXL19, FBXL3, FBXO10, FBXO28, FBXW2, FCF1, FERMT1, FGF2, FGF5, FGFR1, FILIP1, FKBP9, FLRT3, FLT1, FMNL2, FMNL3, FN1, FNBP1, FNBP1L, FNDC3B, FNIP1,
FOSL1, FOXF2, FOXN2, FOXN3, FOXO1, FOXO3, FOXP1, FOXP2, FOXP4, FOXRED2, FRMD4B, FRMD6, FRY, FRYL, FSTL1, FTO, FXR1, FYCO1, FYN, FYTTD1, FZD3, FZD4, FZD8, G3BP1, G6PC3,
GABRB2, GAD2, GALNT10, GALNT2, GALNT3, GAS7, GATC, GATD1, GDE1, GFPT1, GGPS1, GID4, GIGYF1, GINS1, GIT2, GJC1, GK5, GLB1, GLRX5, GLS, GLUD1, GLUL, GM2A, GMEB2, GNA12,
GNA13, GNAI2, GNAS, GNG12, GNPNAT1, GOLGB1, GOLM2, GOLPH3, GOPC, GOT1, GPATCH8, GPBP1L1, GPC1, GPR107, GPR137B, GPR137C, GPRC5A, GPRC5B, GPX3, GPX8, GREB1, GRIA2, GRPEL2, GTF3C5, GTPBP2,
GTPBP3, H1-4, H1-5, H2AC13, H2AC21, H2AC6, H2AC8, H2AZ2, H2BC1, H2BC10, H2BC15, H2BC21, H2BC4, H2BC5, H2BC6, H3-3B, H3C10, H3C12, H3C2, H3C6, H4C1, H4C3, H4C8, HACD2, HACD3,
HAS2, HAUS3, HCFC2, HCN2, HDHD2, HEATR3, HEATR6, HECTD1, HELLS, HELZ, HERC1, HES1, HIC1, HIC2, HID1, HIF1AN, HIGD1A, HILPDA, HIP1, HIPK1, HIPK2, HIPK3, HLTF, HM13, HMG20A,
HMGA1, HMGA2, HMGB2, HNF4A, HNF4G, HOXA1, HOXA11, HOXB6, HOXB9, HOXD1, HPRT1, HPS5, HS1BP3, HSD17B12, HSP90AA1, HSPA13, HSPA8, HSPG2, HYCC1, ID4, IFFO2, IFNAR1, IGF1, IGF2, IGF2BP2,
IGF2BP3, IGF2R, IGFBP1, IGFBP4, IGFBP5, IKZF2, IL11, IL1RAP, IL6R, IL6ST, ILF3, ILRUN, IMMT, INHBA, INIP, INSIG1, IPO8, IQGAP1, IREB2, IRF1, IRF4, IRGQ, IST1, ITGA1, ITGA2,
ITGA6, ITGB1, ITM2B, ITM2C, ITPRIPL2, ITSN2, JADE2, JAG1, JAG2, JAGN1, JAK1, JDP2, JMJD1C, JPH1, JPT2, JTB, KALRN, KANK2, KAT6B, KATNAL1, KBTBD11, KBTBD11-OT1, KCNA2, KCNB1, KCNC1,
KCNC3, KCNE4, KCNJ2, KCNJ8, KCTD10, KCTD12, KCTD13, KCTD20, KDELR2, KDM2A, KDM3B, KDM4A, KDM5A, KEAP1, KHDC4, KIAA0040, KIDINS220, KIF11, KIF13B, KIF1B, KIF1C, KIF21A, KIT, KITLG, KLF10,
KLF13, KLF4, KLF5, KLHDC10, KLHL3, KLHL42, KLHL9, KMT2A, KMT2C, KMT2D, KPNB1, KRT18, KRT80, LAMA4, LAMC1, LARP1, LARP4, LATS1, LBR, LCLAT1, LCOR, LDHA, LDLR, LDLRAD3, LDLRAP1,
LGALS8, LGI1, LIFR, LIMCH1, LIMK1, LIN28B, LIN7A, LIN7C, LIPA, LIPG, LMBR1, LMNA, LMO7, LNPEP, LNPK, LPAR1, LPGAT1, LPP, LRCH4, LRIG3, LRPPRC, LRRC58, LRRC8D, LRRFIP1, LRRTM4,
LSM14A, LSM8, LTAP1, LTBP2, LTN1, LUC7L2, LUZP1, LYPD6, LYSMD3, LYST, LYVE1, LZTS2, LZTS3, M6PR, MAB21L3, MACF1, MAEA, MAF, MAFF, MAFK, MAGT1, MAN1A2, MAP1A, MAP1B, MAP2,
MAP2K3, MAP2K7, MAP3K1, MAP3K3, MAP3K4, MAP4K4, MAP7D1, MAP7D2, MAPK11, MAPKAPK2, MARCHF6, MARCKS, MAT2A, MAZ, MBD4, MBLAC2, MBNL1, MBNL2, MBP, MCAM, MCFD2, MCM10, MDK, MDM2, MDM4,
ME2, MECP2, MED1, MED21, MED22, MED29, MED8, MEDAG, MEF2C, MEN1, METTL18, MEX3C, MFAP3, MFAP3L, MFN2, MGA, MGAT1, MGAT4A, MICAL2, MICALL1, MICU1, MID1, MIER1, MIS18A, MKLN1,
MKNK2, MKRN2, MLEC, MLLT3, MME, MMS19, MMS22L, MNT, MOB1A, MOB1B, MOB3A, MORC3, MORF4L1, MORF4L2, MPDZ, MPP4, MRE11, MRFAP1, MRI1, MRPL19, MRPL30, MRPL32, MRPL34, MRPL42, MRPS25,
MRRF, MRTFB, MSI1, MSN, MTA1, MTAP, MTCL2, MTF2, MTHFD2, MTMR2, MTMR9, MTPN, MTR, MTTP, MTURN, MTUS1, MTX3, MUC5B, MYADM, MYCBP2, MYD88, MYH9, MYO19, MYO1C, MYO1D,
MYO5A, MYO9A, MYRF, NAA60, NAB1, NACC1, NAGPA, NAMPT, NAP1L1, NAPB, NAPG, NBDY, NBEA, NBEAL1, NCALD, NCAPD3, NCBP3, NCEH1, NCOA2, NCOA3, NCOA7, NCR3LG1, NDFIP1, NDRG1, NDUFS1,
NECTIN1, NECTIN2, NEDD4, NEFH, NEK6, NEK7, NEK9, NEMP1, NES, NEU3, NF1, NF2, NFAT5, NFATC2, NFATC3, NFIA, NFIB, NFIC, NFKB1, NHLRC2, NHSL3, NIBAN1, NID1, NID2, NIN,
NKTR, NLGN3, NME4, NNT, NOVA1, NPM1, NPNT, NR1D2, NRBP1, NRBP2, NRP1, NRP2, NSD1, NSL1, NT5E, NTNG1, NTRK2, NTSR1, NUAK1, NUDT19, NUDT21, NUFIP2, NUMB, NUP214, NUP50,
NUP62, NUP98, NUS1, NUTF2, NXPE3, OAS3, OGA, OGT, OIP5, ONECUT1, ONECUT2, ONECUT3, OPN3, ORAI1, ORMDL1, ORMDL3, OSBP, OSBPL3, OSBPL8, OTUD3, OTULIN, OXA1L, OXSR1, P4HA2, PABPC4,
PAFAH1B1, PAG1, PAICS, PAIP2, PAIP2B, PAK2, PAK6, PAM, PANK2, PANK3, PARD3B, PARD6B, PARG, PARP14, PBRM1, PCBP2, PCDH1, PCDH11X, PCDH11Y, PCDH17, PCDHGA1, PCDHGA10, PCDHGA11, PCDHGA12, PCDHGA2,
PCDHGA3, PCDHGA4, PCDHGA5, PCDHGA6, PCDHGA7, PCDHGA8, PCDHGA9, PCDHGB1, PCDHGB2, PCDHGB3, PCDHGB4, PCDHGB5, PCDHGB6, PCDHGB7, PCDHGC3, PCDHGC4, PCDHGC5, PCLO, PCNA, PCSK1, PCSK2, PCYOX1, PDCD4, PDE12, PDE4D,
PDE7A, PDGFB, PDGFC, PDIK1L, PDK3, PDK4, PDPR, PDXK, PDXP, PEAK1, PEG10, PELI2, PER2, PGAP1, PGAP6, PGK1, PGM2L1, PGM5, PGR, PGRMC1, PGRMC2, PHACTR1, PHACTR4, PHAF1, PHC2,
PHF13, PHF20L1, PHF8, PHLDB2, PI15, PI4K2A, PI4KA, PIGC, PIGM, PIGS, PIK3C2B, PIK3CB, PIM3, PIP4K2B, PIP5K1C, PITPNB, PKN2, PKP2, PKP4, PLAG1, PLAGL2, PLCB1, PLD1, PLEKHA1, PLEKHG6,
PLEKHH1, PLK2, PLPP6, PLPPR2, PLS3, PLXNA1, PLXNA2, PMEPA1, PML, PMP22, PNN, PNPO, PNRC2, PODXL, POLR1F, POLR2D, POM121, POM121C, POMK, POU2F1, PPARA, PPFIA1, PPHLN1, PPIP5K2, PPM1A,
PPM1F, PPM1G, PPM1H, PPP1CC, PPP1R12A, PPP1R12B, PPP1R13B, PPP1R15B, PPP1R16B, PPP1R8, PPP2CA, PPP2R1B, PPP2R2C, PPP6C, PPRC1, PPTC7, PRAF2, PRDM1, PRKACA, PRKACB, PRKAR1A, PRKAR2A, PRKCA, PRKCB, PRKCE,
PRKCH, PRKD3, PRKDC, PRLR, PRMT1, PRMT2IP, PRNP, PROSER3, PROX1, PRR14L, PRRC2C, PRRX1, PRTG, PSD3, PSIP1, PSMD5, PSME3IP1, PTAR1, PTBP1, PTBP2, PTBP3, PTGFRN, PTGS2, PTMA, PTPA,
PTPN1, PTPN11, PTPN13, PTPN14, PTPN3, PTPRD, PTPRE, PTPRG, PTPRJ, PTRHD1, PURB, PURG, PUS1, PVR, PXDN, PXN, PYGO2, QKI, QNG1, R3HDM1, RAB11FIP1, RAB11FIP5, RAB14, RAB22A, RAB34,
RAB3GAP1, RAB40B, RAB5A, RAB5B, RAB5IF, RAB7A, RAB9B, RABIF, RAD50, RAI14, RALBP1, RAN, RANBP2, RANBP6, RAP1B, RAP2A, RAP2C, RAPGEF2, RAPGEF5, RAPH1, RARG, RASA1, RASGRF2, RASSF3, RB1,
RBFOX1, RBFOX2, RBM24, RBM27, RBM8A, RCAN2, RCC2, RDH11, RDX, RECK, REEP3, REEP4, REEP5, RELCH, RELL1, REPIN1, RERE, REST, RETREG3, REV3L, RFX7, RGS7BP, RHOA, RHOBTB3, RHOC,
RHOJ, RHOU, RICTOR, RIMS2, RND3, RNF11, RNF111, RNF114, RNF128, RNF138, RNF14, RNF146, RNF150, RNF19A, RNF213, RNF24, RNF38, RNF44, RNF6, RNPS1, ROCK1, RORA, RP2, RPIA, RPL26,
RPL37, RPRD1B, RPRD2, RPS6KA3, RPS6KA4, RRBP1, RREB1, RRP15, RRP1B, RSRP1, RTN3, RTN4, RTRAF, RUNDC3B, RYBP, S100A10, S100A16, S100PBP, S1PR2, SACM1L, SACS, SALL4, SAMD8, SAMHD1, SAMTOR,
SAR1B, SATB1, SBF1, SBNO1, SCAF8, SCARB2, SCD, SCRIB, SCRN1, SDC1, SDC2, SEC11A, SEC16A, SEC23A, SEC23IP, SEC31A, SELENOI, SENP1, SENP5, SENP6, SEPTIN10, SEPTIN8, SEPTIN9, SERBP1, SERPINB9,
SERPINE2, SERTAD2, SESN1, SET, SETBP1, SETD2, SETD5, SETD6, SETDB1, SEZ6L, SF3B1, SF3B3, SFPQ, SFT2D1, SGK1, SGMS1, SGPL1, SGTA, SH3BGRL3, SH3BP4, SH3BP5, SH3D19, SH3PXD2A, SH3PXD2B, SHANK2,
SHC1, SHH, SHQ1, SHROOM2, SHROOM3, SHTN1, SIK1, SIK2, SIN3A, SIPA1L3, SKA2, SLAIN2, SLC10A3, SLC15A4, SLC1A2, SLC20A2, SLC22A3, SLC25A13, SLC25A24, SLC25A36, SLC26A2, SLC2A13, SLC2A3, SLC2A4RG, SLC30A1,
SLC30A7, SLC31A1, SLC31A2, SLC35D2, SLC35E1, SLC35F5, SLC36A4, SLC38A1, SLC39A14, SLC44A1, SLC45A3, SLC4A7, SLC50A1, SLC5A3, SLC5A6, SLC67A2, SLC6A17, SLC6A6, SLC71A1, SLC7A1, SLC7A2, SLC7A6, SLC8A1, SLC9A1, SLITRK4,
SMAD2, SMARCA5, SMARCC1, SMARCD2, SMARCE1, SMCHD1, SMCO4, SMCR8, SMG1, SMIM14, SMPD4, SMURF1, SMURF2, SNAP23, SNIP1, SNRK, SNRNP35, SNTB1, SNTB2, SNU13, SNX16, SNX17, SNX19, SOCS5, SON,
SORBS3, SOS1, SOS2, SOX11, SPAG9, SPART, SPATA18, SPATA2, SPIN1, SPIN4, SPRYD3, SPTAN1, SPTLC2, SPTSSB, SRCAP, SREBF2, SRF, SRGAP1, SRGAP2, SRP14, SRP19, SRPK1, SRPRA, SRRM1, SRRM4,
SRSF1, SRSF10, SRXN1, SSH3, SSR1, SSR2, SSX2IP, ST14, ST6GALNAC3, STAM2, STARD13, STARD4, STARD7, STAT1, STAU1, STC1, STIM1, STIMATE, STK3, STMN1, STMN2, STT3B, STX16, STX1A, SUDS3,
SUGP2, SUMF2, SURF4, SUSD6, SV2B, SYAP1, SYBU, SYDE1, SYF2, SYNGR2, SYNJ2, SYPL1, SYT1, SYT4, SZRD1, TAB2, TAF1D, TAF2, TAF4B, TANC2, TAX1BP1, TBC1D20, TBC1D2B, TBC1D5, TBCC,
TBCK, TBL1XR1, TBPL1, TCAF1, TCEAL6, TCIM, TCOF1, TCP11L1, TEAD1, TEDC2, TENT5A, TENT5C, TES, TET2, TFAM, TFPI, TFRC, TGFBR2, TGFBR3, TGIF2-RAB5IF, TGOLN2, TGS1, THBD, THBS1, THBS2,
THOP1, TIMM50, TIMP2, TINAGL1, TIPARP, TJAP1, TLCD4, TLK1, TLN1, TLNRD1, TM9SF3, TMED10, TMEM109, TMEM120B, TMEM127, TMEM138, TMEM144, TMEM181, TMEM184B, TMEM201, TMEM245, TMEM248, TMEM254, TMEM33, TMEM65,
TMEM87B, TMOD3, TMPO, TMT1A, TMTC3, TNFRSF10B, TNFRSF12A, TNKS, TNKS2, TNNT2, TNRC6A, TNRC6B, TNS1, TNS3, TNS4, TOGARAM1, TOMM20, TOP2A, TOP2B, TOPORS, TOR1B, TP53INP1, TPD52L2, TPM1, TPP1,
TRA2B, TRAF3, TRAK2, TRAM1, TRAM2, TRAPPC10, TRAPPC3, TRERF1, TRIM2, TRIM25, TRIM35, TRIM41, TRIM71, TRIO, TRIP12, TRMU, TRPS1, TRUB1, TSC22D2, TSFM, TSNAX, TSPAN4, TSPAN7, TSPAN9, TSPYL4,
TTC14, TTLL7, TTN, TUBA1A, TUBA1B, TUBA1C, TUFT1, TUG1, TWIST1, TWNK, TWSG1, TXLNA, TXNDC15, TXNDC5, TXNIP, UAP1L1, UBE2H, UBE2O, UBE2R2, UBE2Z, UBE3A, UBE3C, UBE4B, UBFD1, UBL3,
UBN1, UBQLN1, UBR1, UBTF, UBXN4, UBXN7, UFL1, UHMK1, UHRF1, UNC13A, UNC80, UNKL, UQCC1, URM1, USO1, USP24, USP48, USP6NL, USP7, USP8, UTRN, UVRAG, VAMP1, VAMP7, VANGL1,
VAT1, VAT1L, VCAN, VCL, VCPIP1, VDAC3, VEZT, VGLL3, VGLL4, VKORC1, VPS13D, VPS26C, VPS54, VSTM2A, WAPL, WASF2, WASL, WDR1, WDR20, WDR36, WDR43, WDR48, WDR82, WDTC1, WIPF2,
WIZ, WNK1, WSB1, WWC2, XBP1, XIRP1, XIRP2, XRN2, YAP1, YBX1, YBX3, YES1, YOD1, YPEL5, YTHDC2, Z83844.2, ZBED3, ZBED6, ZBTB1, ZBTB20, ZBTB21, ZBTB26, ZBTB34, ZBTB35, ZBTB39,
ZBTB4, ZBTB41, ZBTB6, ZBTB7A, ZBTB7B, ZC3H11A, ZC3H13, ZCCHC14, ZDHHC21, ZDHHC5, ZDHHC7, ZFAND1, ZFHX2, ZFHX3, ZFHX4, ZFP36, ZFP36L2, ZFYVE16, ZHX1, ZIC2, ZKSCAN1, ZMPSTE24, ZNF101, ZNF117, ZNF148,
ZNF185, ZNF189, ZNF217, ZNF264, ZNF324, ZNF365, ZNF367, ZNF398, ZNF436, ZNF445, ZNF512B, ZNF530, ZNF557, ZNF561, ZNF605, ZNF622, ZNF655, ZNF708, ZNF714, ZNRF2, ZSCAN25, ZSWIM3, ZZZ3
